Organism: Homo sapiens
Source: Enrichr library PFOCR Pathways 2023
Set type: genes read from a pathway figure of a published paper
Resource: https://pfocr.wikipathways.org/

Genes (9):
- MLKL (mixed lineage kinase domain like pseudokinase)
- NR1I3 (nuclear receptor subfamily 1 group I member 3)
- BID (BH3 interacting domain death agonist)
- RIPK1 (receptor interacting serine/threonine kinase 1)
- PARP1 (poly(ADP-ribose) polymerase 1)
- TNF (tumor necrosis factor)
- FADD (Fas associated via death domain)
- CA1 (carbonic anhydrase 1)
- RIPK3 (receptor interacting serine/threonine kinase 3)

Gene list: PMC7718039 F3
Study: PMC7718039
